# dendritic arborising neuron

Organism: Drosophila melanogaster
Source: FlyBase phenotype annotations (phenotypic class, or the anatomical structure affected)

Genes whose perturbation gives this phenotype (3):
- nanos (nanos): nanos<18> (somatic clone) PMID:14972682
- pum (pumilio): pum<1> (somatic clone) PMID:14972682
- Tm1 (Tropomyosin 1): Tm1<S130510> PMID:12867499
